# Dendritic Cells-Cdc2 (id:160)

Organism: Homo sapiens
Source: Enrichr library HuBMAP ASCT plus B augmented w RNAseq Coexpression
Set type: marker genes of a cell type
Resource: https://hubmapconsortium.github.io/ccf-asct-reporter/

Genes (99):
AIF1, AOAH, APOBR, AQP9, ARHGAP30, BIN2, BTK, C1orf162, CCR1, CCR2, CCR5, CD180, CD1C, CD300A, CD300C, CD300LB, CD300LF, CD48, CD52, CD53, CD86, CLEC10A, CLEC12A, CLEC4A, CLEC7A,
CSF1R, CSF2RB, CTSS, CXCR2P1, CYBB, CYTH4, DOK2, FCER1A, FCER1G, FCGR2B, FCGR2C, FCGR3A, FGD2, FGL2, FGR, GAPT, HCK, HK3, HLA-DPB1, HLA-DRA, IGSF6, IL10RA, IRF8, ITGAM, ITGAX,
ITGB2, JAML, LCP2, LILRA1, LILRB1, LILRB2, LILRB4, LRRC25, LSP1, LST1, LY86, LYZ, MNDA, MPEG1, MS4A14, MS4A4A, MS4A6A, MS4A7, MYO1F, NAPSB, NCF1, NCF1B, NCF1C, NCF2, NCF4,
NFAM1, P2RY13, PARVG, PIK3R5, PIK3R6, PLEK, PTAFR, PTPRC, RNASE6, SASH3, SIGLEC1, SIGLEC5, SIGLEC7, SIGLEC9, SLA, SNX20, SPI1, TAGAP, TFEC, TIFAB, TIPE2, TLR8, TYROBP, WDFY4
